Organism: Homo sapiens
Source: miEAA, miRTarBase mature

microRNAs (1):
hsa-miR-335-5p

microRNA set: TRAV23DV6
